# nucleosome assembly (GO:0006334)

Organism: Caenorhabditis elegans
Source: WormEnrichr library GO Biological Process GeneRIF Predicted zscore
Set type: genes predicted for the term from their co-expression with genes already linked to it

Genes (200):
wdr-46, C05C8.5, bet-2, nrd-1, C05D9.7, T23C6.4, C06E1.9, dnc-1, sam-4, T24B8.3, Y48G1C.12, B0393.8, tres-1, unc-37, inx-2, lsy-2, T07F10.3, pbrm-1, ctr-9, ZK484.3, F22B5.10, cks-1, dao-5, hil-2, htz-1,
snr-3, die-1, ash-2, adr-1, C39B5.2, mag-1, cdl-1, rsp-6, K04B12.2, dpy-27, brc-1, lnp-1, F53G2.1, F53H1.4, prp-40, dpy-26, swsn-6, F33E2.5, fbxb-88, sftb-2, C40A11.2, knl-3, epg-7, C08B11.9, Y49F6C.2,
top-2, inx-3, lmp-1, T22B7.4, cyd-1, swsn-7, his-72, C06E1.1, top-1, cec-4, snr-1, ztf-29, attf-2, saps-1, Y82E9BR.17, pqn-21, hrpa-1, Y69A2AR.28, lsm-3, nrde-3, F54E7.9, pxd-1, Y82E9BR.1, mdt-10, lgg-1,
sex-1, skr-21, swsn-9, sys-1, C08F1.10, cdc-73, chaf-1, ZK1053.4, Y42H9AR.4, hcp-6, lin-65, atz-1, M02D8.3, F13C5.2, snfc-5, cogc-8, fbxc-40, T26C12.3, pix-1, D1046.18, nra-3, ZK930.6, T05H10.4, ztf-13, lsy-22,
xnp-1, set-1, cht-1, F36D3.1, rsp-4, cec-5, swsn-3, ced-9, E02D9.1, ekl-4, selt-1.1, K04G7.1, nova-1, R10E4.1, C40A11.4, mdt-18, cec-8, ain-1, elof-1, swsn-4, baz-2, R11G1.7, knl-2, F19B10.1, ubc-3,
F48F7.6, sdc-1, hil-3, sto-1, chdp-1, hmg-1.1, orc-2, cyk-4, smu-2, emb-5, F44F1.6, F09C8.2, kin-10, spdl-1, sas-5, R04A9.7, cnt-2, mix-1, hel-1, efl-3, C52B9.8, fbxc-51, hmg-11, kle-2, ceh-86,
bath-9, C35E7.5, Y39G8B.2, T23G7.3, T05H4.11, C07D10.5, F52D10.2, C03D6.9, lsy-12, F54D5.5, his-24, cdt-1, pig-1, glb-26, C40A11.3, gid-1, sorf-1, chd-3, swan-2, F48E3.6, hlh-2, F59C12.3, emb-30, swsn-1, cdc-14,
EEED8.15, arrd-1, mnp-1, rsp-2, VB0393L.2, epc-1, unc-84, hrpr-1, citk-1, C06A6.2, cTel55X.1, lido-9, jhdm-1, pola-1, asd-1, ceh-21, copz-1, set-10, fox-1, garr-1, capg-1, Y4C6B.1, ztf-18, cdc-25.2, tam-1
